Relations of Saccharomyces cerevisiae MED1 in curated interaction databases, through Pathway Commons

MED1 interacts with ADA2 (IntAct/BioGRID) [PMID 16429126]; ATG12 (IntAct) [PMID 14690591]; CCR4 (BioGRID) [PMID 29158339]; EAF1 (IntAct) [PMID 16429126]; GPT2 (IntAct) [PMID 16554755]; MED11 (IntAct/BioGRID) [PMID 16429126, 16554755, 24882805]; MED4 (IntAct/BioGRID) [PMID 9892641, 11470794, 11555651, 12468546, 15477388, 16429126 and 2 more]; MED6 (IntAct/BioGRID) [PMID 16429126, 16554755, 24882805]; MED7 (IntAct/BioGRID) [PMID 9420330, 11555651, 11805826, 15477388, 16429126, 16554755 and 3 more]; MED8 (IntAct/BioGRID) [PMID 12468546, 15356001, 16263706, 16429126, 16554755, 18310102 and 3 more]; RPL18A (IntAct) [PMID 16429126]; RPL30 (IntAct) [PMID 16429126]; RPL35A (IntAct) [PMID 16429126]; RPS17B (IntAct) [PMID 16429126]; SGF29 (IntAct) [PMID 16429126]; SSA1 (IntAct) [PMID 19536198]; SSA2 (IntAct) [PMID 19536198]; TAF10 (BioGRID) [PMID 12052880]; TAF12 (IntAct) [PMID 16429126]; TAF6 (IntAct) [PMID 16429126]; TRA1 (IntAct/BioGRID) [PMID 16429126]; YAP1 (IntAct/BioGRID) [PMID 16429126].
MED1 is in a complex with MED11 (IntAct) [PMID 14681455, 24550107]; MED4 (IntAct) [PMID 14681455, 24550107]; MED6 (IntAct) [PMID 14681455, 24550107]; MED7 (IntAct) [PMID 14681455, 24550107]; MED8 (IntAct) [PMID 14681455, 24550107].